NAT10 (N-acetyltransferase 10)
Homo sapiens, TransmiR v3, ChIP-seq

Level 1: binding at a predicted promoter (3):
- hsa-mir-12136
- hsa-mir-3648-2
- hsa-mir-10396a
